Relations of Homo sapiens IL17B in MSigDB transcription factor motif sets, through Pathway Commons

IL17B has its expression controlled by GATA1; GATA3; MECOM; MYOD1; PAX4; REPIN1; RUNX1; SOX9; SPZ1; SRF; TCF3; TFAP4; YY1.